# Field CA3, stratum lucidum

Organism: Mus musculus (genes given as human orthologs)
Source: Harmonizome dataset Allen Brain Atlas Adult Mouse Brain Tissue Gene Expression Profiles
Set type: tissue
Association: gene-tissue associations by differential expression of gene across tissues
Measurement: gene expression by in situ hybridization

High expression (642):
LRRN2, TOMM34, CTTN, STIM2, NSMCE3, CLSTN2, OGFRL1, CCBE1, RAPGEF2, RAB3IP, LATS2, NRP1, TIMM29, ORAI2, NR4A3, AK4, FAAH, MYCL, RNF182, GALNT17, NPY2R, CAMK1D, BOK, SERBP1, FYN,
ARHGEF26, ZFC3H1, ADORA1, FLAD1, TIPE3, PCDH20, SOCS2, FBXO11, SLC2A6, BORCS5, CDC26, LPL, ABHD12, ARF3, CSTF2T, FKBP8, TUBGCP2, PTPRG, NT5DC3, CHST11, KIFBP, VPS26C, RMC1, HNRNPAB, RPL31,
PAQR9, TRPS1, EHD3, MRPL11, SLC4A7, KLK8, ZNF706, CDH9, ARHGAP39, NEU1, CERS1, SLC36A2, IL1R1, CHST2, POLR2G, LNX1, RCHY1, LY6E, SPIN1, FOXK1, ITGA7, FOXN2, PKP2, ARHGEF25, TNRC6C,
SRSF6, ACSL4, KCNQ2, RAB5IF, PRKCA, PFKL, SIPA1L3, DOCK4, SHISA6, CDK14, DYRK1A, ELK1, AGO1, DLAT, GOLGA2, DHX33, TMED9, RERG, IFNGR2, ARPC5, PEBP1, ABCE1, TRHDE, TM9SF2, ANXA11,
PPIB, RPL22, FBXW4, ST6GALNAC6, KPNA3, CALR, SLC26A4, CLOCK, HDAC1, AK5, SRPK1, TXNL4B, GSPT1, VPS35, MYO5B, KIF1C, SF3B3, SH3GL1, CYB5R4, C2CD5, ATP6V1D, TMEM106B, TELO2, PRKAG2, DARS1,
ITGBL1, AHCYL2, EPHA7, CNIH2, COQ8A, SNX2, MMD2, PORCN, CRISPLD1, ARID1B, SLC35F3, UNC5C, COMMD3, ABI1, CAMKK1, MCU, UBE2G2, AOPEP, AFDN, NECTIN3, ENSA, SMAD3, IPO11, WSB2, CNKSR2,
SLC9A2, IP6K1, ATP13A3, QRICH1, NGF, SPNS2, EPHA4, SIRAL2, ISLR2, TENT4A, RNFT2, SMOC2, RLF, SEMA3E, DNAJA4, MINDY3, FGFR1OP2, ZER1, RSPO1, MAS1, ANXA7, MFAP3, KCNJ6, GPATCH8, CPOX,
TADA1, TMEM9B, CPEB1, TSC2, CHCHD5, MEGF9, PMM1, EFNA3, FOXG1, SORT1, CLIP1, ZDHHC23, OSTM1, PDLIM5, ALDOA, ENO1, RETREG2, MRPL30, NFKBIZ, FGF5, TAB2, ASPHD2, MCTS1, LRRC8D, NSD3,
GSE1, GMPPA, NOCT, NARS2, NPTX1, ECHDC2, SNTA1, NAA35, COL4A2, TGFB2, MTFR1L, GNAO1, DPH1, CSNK2A1, PARP1, EIF4A1, EXOC4, MCUR1, ACTR3, KSR1, GNPTAB, SUSD6, BRAF, ACVR1, CBL,
SLC39A6, CUL9, TMEM8B, DCC, KCTD4, PTP4A2, TDRD5, ELFN2, MBLAC2, GRIA1, ARL15, KAT7, LRFN2, PABPC1, CRLF1, SH3BP5, CDC42SE2, ZNF277, FGF13, LGI1, MMP16, ENC1, TOR1A, IYD, RPS6KB1,
HABP2, IMP3, ERN2, RNF19A, MAPK1, RNF128, CHRD, VAMP2, PYGO1, ZNF189, CAP1, CPNE4, MIB1, FAT4, GRIN2A, TTC13, PPM1E, HSPA4, NEUROD6, FLRT3, CD109, KDM5B, AGTPBP1, KLHL27, PCGF6,
ST6GALNAC2, SDCBP, PSMA1, NFIB, NCOR2, AKT3, TPP2, KBTBD7, NVL, NUMBL, SLC44A5, KIAA1191, NUP188, USP12, ZAP70, PRRC1, FER, HMCES, LRP12, WDR12, SPINK8, MRPL53, PPFIA2, MTMR12, MMGT1,
TRIM23, TNFRSF25, SKIDA1, ROCK2, U2AF2, DSP, MMD, NCOR1, SETD3, IQGAP2, CYC1, MGAT4A, GABRA2, OTUD4, COX20, PSMD5, ATP6V0A1, CCND2, ARPC3, PCLO, EPS15, SLC75A1, DPP8, WASF1, RNF4,
MAPK7, AP2A2, PRICKLE2, MTX1, RPL5, KLHL2, NDUFAF4, ADNP2, CACNG8, STAG1, AKAP13, CHMP2B, NEK1, TNPO2, MRTFA, PPP1R9B, RECQL4, DDHD2, VMP1, SEC23A, PPIA, CTDNEP1, GABRB3, COG4, UNC5A,
CNTN1, GRIK4, DHRS7B, QTRT1, HAUS5, SGIP1, MAPK8IP2, PHYH, NDUFB7, CLVS2, NELL2, PDCD4, CD8A, OPA1, NCK2, RMND5B, DENND2B, SEC13, COPG1, PTPRA, WBP11, FBXW11, MRPL48, PRSS35, CAMTA2,
SULF2, TLE1, C11orf68, ITM2B, FAM220A, GABRA5, LYST, MRPS18C, KCTD12, NETO1, NOP58, EVC, SEPTIN9, TFF1, FRZB, DAGLA, GDAP1L1, HTR3A, MYLK3, DERL1, PPFIA3, EZH1, RPS6KL1, LMAN2L, TANGO2,
TPST1, SH3BGRL3, AHDC1, TDO2, SKIC2, UXS1, KLF13, HPCA, AP1S1, DNASE1L2, MMP17, SLC25A51, CDK11A, MARS2, DNAJB11, FAM13C, LCLAT1, TIMM13, ABHD17C, RPS7, KCTD6, MLEC, THYN1, USF1, NCOA1,
ERC2, IPMK, RASL11A, AQP11, NHSL1, WNT7B, KDM7A, AMER3, CDH11, TMEM263, ZNF672, SLC25A22, SYNCRIP, PFN1, MGAT4C, RABGAP1L, COX7A2, DGKE, UBE2B, SKIC8, RIPOR1, CUL3, PPP6R3, MORC3, LCT,
MFSD11, WDR62, PLXNA1, UTP4, VPS26A, SP3, FBXL8, CSTF1, MPDZ, PIK3R2, ATAD2, ALAS1, CABIN1, KCNQ5, CPSF6, ZGPAT, NRCAM, ZFR2, PGBD5, GALNT18, SLC50A1, SRA1, NUDT3, TFIP11, WSCD1,
GGT7, CNRIP1, ATXN7L1, TRIT1, RBM5, KBTBD2, XPO5, ADRA1D, MTMR1, CALHM5, SUGP2, ENOPH1, CPT1C, MPV17, OCIAD2, ARSB, SLC9A4, TENT4B, MRPL38, EPN2, METTL24, DR1, BMS1, EDEM2, RAB6A,
TPRG1, CADM2, RGS11, SREK1, ROBO3, RBM22, CHTF8, EIF4E3, RNF114, IFT46, EIF4G1, YTHDF1, DDN, IST1, SNCA, SERINC1, AFF3, ARL16, GPC1, CRMP1, HSD17B4, P2RX7, CCDC43, TSPAN3, ULK4,
RBM15, ABL2, GNAQ, COMMD1, ZBTB20, BOP1, PEAK1, NRIP3, CAMK2B, NT5M, NR3C2, DSCAML1, PROKR1, TMEM248, PSMD3, RAB11FIP2, RNF10, PCNX1, BRAP, TP73, BCL9, ANKRD46, UBL4A, FAM171A1, HPS6,
STC2, EHD1, ZMAT2, NMT1, BTBD9, GSTO1, OLFML2B, THBS3, GPATCH1, POPDC1, DYRK2, ZEB2, UQCR11, GADD45A, CFAP45, PIP5K1B, PLAGL1, GPKOW, ADCY9, MIMS2, C21orf91, CD40, OVCA2, SSB, DNAJC14,
COPB2, HARBI1, KLHL3, BANP, HNRNPLL, SCTR, XPNPEP1, FRRS1L, SMAP1, GPM6A, PSD3, CYP7B1, BTBD3, ZMYM4, ORC6, PSMB2, NXT1, ROCK1, CSNK2A2, CCDC85A, KCNG3, NME7, PLAA, ARF1, PCDHA13,
FOXO1, RNF167, TCP11L2, SYN2, PLPPR4, GPI, AMZ2, KLHL26, TCF4, KCNIP2, MYL6, CPA3, RBM7, VPS13C, PLEKHA2, CERS6, RAB39B, HK1, FBXO21, DCAKD, GPBP1, SH3GL2, IPPK, SLIT3, TRIM35,
KATNA1, ZNF507, TUBD1, ISCA1, HOMER3, BECN1, SCHIP1, ARK2C, DNAJC16, MGAT4B, PHYHIPL, CSNK1G3, STARD7, PTOV1, SPATA2, EGLN1, FRMPD4

Low expression (472):
MMRN2, PIGZ, SYCE1, SESN3, LIMS1, GIPC2, MEI1, OGFOD3, CNOT6, LOC101929327, SLC22A2, RIPOR3, FKBP6, LGR5, LHX9, GRIA4, GPR153, CDH7, GALNT12, MAT1A, P2RY14, VAT1L, POLK, RNF138, ZNF516,
IFT27, KCNT1, AXDND1, EPPIN-WFDC6, IER3, HCRTR2, DNLZ, HOXC6, RRM1, NOC3L, TRAF5, MTBP, PDE6D, NYNRIN, SOX17, SLC8A3, CTNNA3, ADISSP, SRMS, PPP3R2, CUX2, NOVA1, BRCA1, ASTN2, WDFY4,
FAM219B, PTN, IGFBPL1, WHRN, PLD1, IMMP2L, HLX, MICAL3, GIMAP8, TAS2R41, PADI4, FERMT3, P3H4, LY96, BARHL2, PACC1, KCNH2, TMEM185A, F2RL2, IL36R, BDKRB1, SLC10A2, IRF7, CYP7A1, CNGB3,
IQCF1, A3GALT2, RND1, GPR141, BCL2, BLVRA, ING5, FLII, ABCA2, RMDN2, ZNRF1, SLC12A1, PAIP2B, HIRIP3, UTRN, SLC12A3, GLIS1, ARRB1, GABRA3, ACAP1, DNMBP, SPAG11B, UNC45B, CER1, HES5,
PROKR2, CNTN5, BPI, GPR156, GPR6, BCL2A1, MYH14, PIK3C2B, NTM, ART1, TSPAN32, CACNA2D2, CLDN7, ADGRG2, CHRM2, GOLT1B, CCL1, BBS10, CDS1, MINAR1, FGFR3, OSER1, TMEM207, HOXA4, KCNMB1,
ARHGEF12, SERPINE2, ATF4, MAB21L1, KRT26, HDAC5, SENP1, ARID1A, RASA4, PEAR1, LOC81691, WT1, RAP2C, MATN3, SKAP1, DDHD1, CREBRF, HNF1A, AGBL2, PLAC8, BMX, LRRC52, NTRK2, RBMS1, PBK,
OR10S1, TMEM94, HELB, CUL5, GPR143, GRM8, RCAN2, GUSB, FGF12, SLC16A5, KAZN, APP, RIPPLY3, LCORL, EMP3, NCOA2, GRM3, NAP1L5, RASSF2, TMEM163, TTC39A, APC2, XIAP, EBF2, CDC42EP3,
EVL, UBD, ARHGEF10L, ZNF598, VWA8, SFTPC, IGFBP7, ASB9, NPFFR2, PLEKHB2, OAT, PKP1, TRIM66, ISG15, PEX11G, SCNN1G, MFAP5, OTX1, ABCC9, FXN, RAB22A, LGALS9B, TEAD4, TTC29, LSM12,
SLC34A2, FAAP20, ABHD11, FIGLA, TMEM65, DTYMK, LRIG3, IFNAR1, ALDH1A2, LSP1, ACSL5, TBC1D25, SPATA31F1, HSF4, CDKN1A, NMUR1, ST3GAL1, CD180, LMAN1L, MYBL1, SPATA16, HABP4, GBX2, KLF7, CCR3,
SERPINI2, RABIF, ANKRD34C, CAMP, ABCB11, SH2D1B, MACROH2A2, DTX1, EDN1, SLC24A1, KIAA1328, FTCD, RBM44, MYO10, PMCH, SCN9A, SLC40A1, SPATA9, MYOT, CD48, ADAM7, DNAAF9, SHH, SAXO1, HMGB4,
CAMSAP3, GPR82, GPX5, GOLT1A, FGG, VEGFB, TFPI2, DMAC2, HOXD9, GUCY1A1, HIP1R, DCAF12L2, ALMS1, SAMD11, GPR119, ARHGAP26, COL16A1, UTS2R, ANGPTL3, DYNLT5, MGST2, MAPK6, HS6ST2, FAM20C, PRAP1,
PILRA, FKBP11, ADAMTSL2, GALNT13, GHDC, PTGFR, HES3, C1orf52, SAMD4A, SPINT4, TMEM11, ARHGEF15, GCNT2, CDH18, DPYS, ECSCR, PGAP1, DHRS3, SERPINA12, ZNF384, GMNN, NEUROD4, LIPE, ALKBH4, DCT,
FXYD4, AP1G1, CATSPER3, TGFB1, ASIC1, SCP2D1, CCR7, NUDT4, DENND2C, MZF1, PLCB4, UGT2B17, NXPH4, FLT4, THTPA, AMHR2, APOA1, TNNI3K, TIMM22, NMUR2, GPSM1, SPDL1, CLEC7A, FBXO3, ETNPPL,
EHD4, RGS6, CD200R1, DMRT3, MEIS3, SLC13A1, ERG, ANK1, SMG7, GLB1L, EPB41L3, SPOCK2, NTS, SSPOP, FHOD3, GPHA2, HES7, DBP, IRGC, CEACAM1, LHX5, CDHR3, PLIN2, ZSCAN29, GPR55,
RHBDL2, PODXL2, AICDA, HOXB2, ZNF385A, CEP63, ZNF208, LCTL, EML1, EP400, SLC6A18, ARL4C, TMEM236, SEPTIN10, MRGPRX2, SLC45A2, PTCHD1, YARS2, PKMYT1, P2RY2, CATSPER2, MEST, LOC100505478, RFX1, LANCL1,
HESX1, TMTC4, TTLL1, FGF23, ALG14, COL24A1, PAX7, CHGA, SLAIN1, KCTD8, TCF21, MAGEA11, GPR65, GPR61, SPINK1, EXOSC5, IRX3, DEPTOR, SCRN1, SCAMP3, PHEX, GARNL3, ADAMTS2, GDF2, SIRT2,
ALS2CL, NLRC4, SERPINA11, ADAMTS4, CPVL, LFNG, AIRE, RPA2, SHISAL2B, PNLIP, NR5A1, ETHE1, TSC22D1, TMEM64, OR4K1, CPA5, SELENON, FAM180A, MBOAT1, ADORA3, PLK4, CMTM4, CACNA1G, VWA5B2, RTL8B,
TSHR, ITGA10, CYP3A7, MAP6, MT-ND3, PRF1, ADAMTS5, ARHGAP36, ZMPSTE24, PHAX, RASGRP2, BEND7, ELF3, KLHL18, LPIN1, NTRK1, HIBCH, TAPBP, ELMO1, GHRL, CPNE3, CDHR2, CDYL2, GARIN5A, TMEM242,
LGMN, TSHZ2, PRKD3, GRTP1, FIGN, SPACA3, RDH12, SLC5A12, SLC67A1, IFT172, PRLHR, GJB2, IRX4, CAMKMT, TMIGD1, DDRGK1, CNTFR, PCSK7, SLC22A24, HOXC11, INHBE, EPM2A
